# luteinizing hormone secretion

Organism: Sus scrofa
Source: Gene Ontology annotations
Aspect: biological process
Evidence codes: IEA electronic annotation

The regulated release of luteinizing hormone, a gonadotropic glycoprotein hormone secreted by the anterior pituitary.

Genes annotated directly (1):
- FOXD1 (forkhead box D1): involved in, IEA

Identifier: GO:0032275
Parent terms: is a gonadotropin secretion
